microRNA set: GO0071985 multivesicular body sorting pathway
Species: Mus musculus
Database: miEAA, miRWalk GO mature

microRNAs (1):
mmu-miR-181a-5p
